# tRNA (cytidine-N3)-methyltransferase activity

Organism: Macaca mulatta
Source: Gene Ontology annotations
Aspect: molecular function
Evidence codes: IBA biological aspect of ancestor; IEA electronic annotation

Catalysis of the reaction: a cytidine in tRNA + S-adenosyl-L-methionine = an N3-methylcytidine in tRNA + H+ + S-adenosyl-L-homocysteine.

Genes annotated directly (4):
- METTL2A (methyltransferase 2A, tRNA N3-cytidine): enables, IEA
- METTL6 (methyltransferase 6, tRNA N3-cytidine): enables, IEA
- METTL8 (methyltransferase 8, tRNA N3-cytidine): enables, IBA
- TLK2 (tousled like kinase 2): enables, IEA

Identifier: GO:0052735
Synonyms: S-adenosyl-L-methionine:tRNA (cytosine-3-)-methyltransferase activity; S-adenosyl-L-methionine:tRNA cytosine-3-methyltransferase activity; transfer ribonucleate cytosine 3-methyltransferase activity; tRNA (cytidine-3-)-methyltransferase activity; tRNA (cytosine 3)-methyltransferase activity; tRNA (cytosine-3-)-methyltransferase activity
Parent terms: is a tRNA (cytidine) methyltransferase activity
